Organism: Mus musculus
Source: ChIP-Atlas target genes
Method: ChIP-seq peaks within 1 kb of the transcription start site, averaged over public experiments; at most 1,000 genes are listed

Genes ranked by mean peak score (999):
Psmb2, Nup153, Nup133, Man1b1, Ubr4, Nup214, Slc35e1, Rlf, Tubgcp6, Dynlt2a2, Dynlt2a3, Rrp1, Zfpl1, Cdca5, Tcte3, Tinf2, Rpl9, Lias, Gtf2h3, Eif2b1, Nelfa, Ermardl1, Ermardl2, Fbxw7, Aasdh,
Esyt2, Fancd2, Emc3, Magohb, Ermard, Xab2, Pet100, Abcf2, Nolc1, Zfand2a, Eprs1, Rrm1, Wdr45b, Anapc10, Abce1, Smndc1, Ndufa10, Ppil4, Sphk2, Rpl18, Bdp1, Gtpbp10, Med20, Gm20517, Bysl,
Cops8, Cdk11b, Whr1, Dxo, Noc4l, Ddx51, Snrpc, Fdxacb1, Cfap68, Ddx49, Cope, Sde2, Caap1, Plaa, Cwc25, Haus5, Tbl3, Ranbp2, Polr1f, Xpnpep3, St13, Aptx, Cdadc1, Skic8, Kif2c,
Srpra, Foxred1, Rmdn3, Zgrf1, Larp7, Ssna1, Anapc2, Rnf166, Ctu2, Mfn2, Brd10, Med6, Ss18l2, BC003965, Lmbr1, Guf1, Chlsn, Ssu72, Ube4a, Acad9, Btbd9, Atp9b, Smu1, Phf7, Bap1,
Slc25a3, Senp2, Mapkapk5, Ahcyl1, Ndufb5, Mrpl47, Zc3h3, Rpl23, Emc7, Tmem39a, Mrpl2, Klc4, Sap30bp, Recql5, Mmut, Cenpq, Morf4l1, Otud6b, Magoh, Dnajc30, Bud23, Med27, Rps29, Rnf20, Rtf2,
Elp1, Abitram, Unc50, Coa5, Clptm1l, Mrm3, Glod4, Lonp1, Catsperd, Wdr74, Nat10, Ess2, Ilrun, Cbr4, U2af1, Qtrt2, Ccdc191, Tpr, Odr4, Ppp4r3a, Zdhhc3, Exosc7, Hint3, Gar1, Ccdc124,
Pigg, Rbm42, Ipo11, Bloc1s4, Trap1, Tmub2, Ap5s1, Slc25a16, Braf, Mrpl4, Usp36, Utp15, Ankra2, Triap1, Gatc, Prkrip1, Tut1, Spsb3, Nubp2, Irgq, Timm44, Rpl21, Arih1, BC031181, Wdr53,
Fbxo45, Cox18, Rce1, Dus4l, Cog5, Pop4, Brms1, Supv3l1, Tbccd1, Dnajb11, Cct4, Ncbp2, Ncbp2as2, Rpp14, Htd2, Zc3h13, Prpf38a, Orc1, Rnps1, Mettl25b, Isg20l2, Ncaph2, Lmf2, Erlin2, Rbm22,
Ppwd1, Cenpk, Polr1has, Polr1h, Trnt1, Cstf3, Usp20, BC005624, Garin5a, Emc10, Mdn1, Mettl4, Tmem203, Ndor1, Tbck, Aimp1, Ppig, H4c1, H3c1, Mecr, Trmt44, Rap2a, Chmp1b, Pak1ip1, Kif15,
1110059G10Rik, Cnot1, Ubap2, Sptlc1, Tpt1, Adpgk, Rbm8a, Ing4, Ndufb6, Chmp4b, Gpam, Nufip1, Gpalpp1, Zranb1, Zc3h18, Elovl5, Tbrg4, Mbip, Phf5a, Aco2, Cycs, Fbxw2, Ap2m1, Trmt5, Slc38a6,
Lrrc57, Haus2, Ndufv1, Fam149b, Ecd, Srrd, Hps4, Clpb, Strap, Crem, Rbm18, Mrrf, Slc35b1, Zbtb21, Vps37b, Tomm6, Atg5, Psme3, Gle1, Isy1, Kxd1, Ing3, Ttll5, Erg28, Bloc1s5,
Tfip11, Scfd2, Rfc4, Ccnt1, Pacrgl, Tex14, Rad51c, Dus2, Ddx28, Thoc1, Map3k7, Coq7, Zfp593, Ap2b1, Gga1, Nfx1, Mterf1b, Tysnd1, Mterf1a, Pinx1, Mdh1b, Fastkd2, Mrpl49, Fau, Med9,
Mrps17, Rbks, Babam2, Wdr4, Ormdl3, Coq10b, Tpp2, Tgfbrap1, AI597479, Rpl34-ps1, Rpl34, C87436, Cmss1, Clcn3, Rnf7, Aopep, Ddx27, Zfp335, D3Ertd751e, Hspa4, Gtf2f1, Secisbp2, Trmt2a, Ranbp1, Rpl24,
Kptn, Eif4a3, Rab5a, Homer1, Nsmce3, Ccdc86, Opa3, Dcaf1, 9530068E07Rik, Atg16l1, Zfp622, Trmt61a, Ankrd11, Nbr1, Brca1, Taf7, Cox14, Lekr1, Naa40, Gan, Nabp1, Vamp3, Nras, Tmem147, Fyco1,
Dguok, Pcf11, Twf1, Znrd2, Heca, Pfas, Skic2, Nelfe, Ift172, Brca2, Taf13, Cdca8, Airim, Vps18, Dimt1, Bet1, Nsun6, Btg1, Spty2d1, Nek1, Rheb, Osbp, Ranbp6, Ell2, Rpusd2,
Sar1a, Nup42, Ankrd13c, Mrpl55, Hps5, Gtf2h1, Pskh1, Rrp1b, Gmppb, Tmem198, Chpf, Endov, Uqcrfs1, Cmtr1, Srsf11, Lrrc40, Serac1, Gtf2h5, Rnf44, Tssc4, Wdr70, Tmem183a, Harbi1, Atg13, Epn1,
Dhx40, Dhdds, Prcc, Gosr2, Atg7, Ap1g1, Ddx10, Wdr90, Smpd4, Zswim6, Recql4, Lrrc14, Sf3b5, Usp2, Taf11, Hspa5, Ccna2, Pelp1, Fam76a, Iscu, Sart3, Snapc5, Csnk1g2, Nol8, Cenpp,
Smarcad1, Usp38, Pcbp2, Atp5f1d, Ppp6c, Kif11, Mmachc, Ccdc163, Ift52, Nol10, Dcaf11, Arl5b, Faf1, Cox8a, Zfp738, Dapk3, Pabir1, Senp3, Cxxc1, Exosc9, Ube2h, Stk38l, Dnajb9, Ddx19b, Mzt2,
Phb2, Emg1, Lsm2, Pcnp, Dhx36, Lmbrd1, Sgta, Setd3, Ccnk, Ascc3, Mul1, Mafk, C1d, Zfyve27, Mvk, Mmab, Selenok, Ankrd17, Txnl4b, Dhx38, Mettl14, Tbp, Birc2, Polr2k, H2-Q9,
H2-Q7, Cnot10, Klhl12, Ythdf3, Dgat1, Zfp384, Trmt10a, Mttp, Prkcsh, Odad3, Oaz1, Pdcd7, Mthfsd, Gk5, Ilf3, Htt, Elp5, Ctdnep1, Gtf3c2, Pcna, Yme1l1, Mastl, Tra2b, Timm10b, Arfip2,
Mettl1, Eef1akmt3, Map2k1, Tyw2, Atxn1l, Snrpg, Kat5, Nipa2, Galnt11, Tpp1, Leng8, Pja2, Atad2, Purb, Psmd3, Trim26, Zbtb11, Bicd2, Eif4a1, Bod1, Efcab14, Fahd2a, Saraf, Hinfp, Zcrb1,
Pphln1, Map1lc3a, Prrc2a, H2-L, H2-D1, Fbxo33, Txn2, Dnajb12, Tfpt, Prpf31, Tti1, Rprd1b, Sugt1, Rps2, Nsrp1, Ate1, Ufsp2, Cfap96, Guk1, Josd1, Rfc1, Mrpl12, Rft1, B2m, Prkaca,
Rpl3, Ccni, 2010109A12Rik, Tmem218, Gtf3c1, Katnip, Ndel1, Cwf19l1, Josd2, Rfx1, Mettl25, Ccdc59, Tyw1, Sbds, Stt3a, Apmap, Hnrnpa2b1, Cbx3, Atf4, Rtraf, Gtf2f2, Snx16, Ptp4a1, Tfcp2, Hdlbp,
Septin2, Tra2a, Stx5a, Tex54, Ppp2ca, Snu13, Ldah, Ppp1r11, Gps2, Top2b, Orc5, Hnrnpa3, Slc35f5, Wdr5b, Zfp729a, Nop58, Rab6a, Fos, Hmgcs1, Ppp4c, Paf1, Med29, Ppm1b, Oxnad1, Dph3,
Psph, Cct6a, Lmbr1l, Insig1, Ralgapa1, Rps9, Hspe1, Hspd1, Tap1, Psmb9, Lrrc8a, Ttc1, Ghitm, Ddx17, Rsl1d1, Idi1, Nop53, Fbxl18, Akirin1, Ppan, Amd2, Amd1, Cabyr, Ndc80, Dnajb6,
Emd, Ctdp1, Cdc6, Pogz, Hspa14, Cdnf, Ice2, Dars2, Txnl1, Thrap3, Zfp87, Arb2a, Fdxr, Napa, Wdr48, Rabl3, Gtf2e1, Skp1, Mettl23, Rps3, Zbtb5, Etf1, Ube2n, Senp5, H2-T22,
Gm6034, Vcp, Atrip, Usp8, Nop9, Dhrs1, Tpd52l2, Rpl27a, Snapc1, Rpa2, Rps16, Ptpn11, Mcm5, Pwp1, Gins2, Hmgcr, Atad2b, Hnrnpdl, Enoph1, Atxn2l, Ric8b, Nubpl, Uba6, Nup155, Ppm1a,
Rpl13, Ubn1, Glyr1, Brf2, Washc5, Nsmce2, Sil1, Zscan22, Trp53inp2, Prkacb, Rnaseh1, Pef1, Mlh1, Epm2aip1, Wdr59, Ubn2, Tcf25, Wdfy2, Tbc1d23, Rnf139, Cd2bp2, Gid4, Rpl13a, Nudcd3, Chmp7,
Rabgef1, Uap1, 1700030J22Rik, Rnf141, Tor1aip2, Tor1aip1, Zfp142, Bcs1l, Rapgef6, H2-K1, Cltc, Prpf6, Srrm2, Daxx, Pdhb, H2-Q4, Setx, Scaf1, Becn1, Pdp1, Tbc1d7, Lyrm1, Dcun1d3, Zswim7, Ttc19,
Vmp1, Ptrh2, Zcwpw1, Mepce, Ddx56, Mxd1, Mapre1, Xrcc1, Rpl27, Mpp7, Fmc1, Sacm1l, Zfp729b, Myl6, Exo1, Zfp143, Isca1, Nudt15, Ppp1r15a, Plekha4, Phlpp1, Spink10, Fbxo38, Dnah6, Yy1,
Snf8, Wbp11, BC049715, Ltn1, Uvssa, Gphr, Dnajb1, Tmem167b, Tcam1, Zfp523, Aplf, Casp8ap2, Creb3l2, Ergic2, Pan2, Mrpl28, Tesk1, Pom121, Rnf113a2, Tiprl, Tmem230, Pinlyp, Pot1a, Kmt2b, Usp48,
E4f1, Pgap2, Nup98, Bcl2l13, Kbtbd3, Aasdhppt, Zcchc17, Snrnp40, Nol6, Rnmt, Mims1, Sec23b, Ifrd1, Serinc3, Cenpw, Ociad1, Srebf2, Ogdh, Spata2, Rnf114, Gnl2, Nop14, Grk4, Atp2b1, Zfp846,
Ccdc134, Sft2d1, Stxbp3, Inpp5a, Btaf1, Tsc22d2, Impdh2, Ccdc15, Zfp868, Zfp511, Tubgcp2, Lrif1, Cdc37l1, Pin1, Rps13, Spring1, Rnft2, Stk16, Glb1l, Hyou1, Cmtr2, Klhdc4, Prmt5, Csnk1d, Klhl7,
Tmem127, Ciao1, Calu, Cdk13, H3f3b, Iba57, Arhgef7, Spag9, Trmt6, Mcm8, Ficd, Mrpl34, Ints12, Gstcd, Sass6, Fam53a, Tm9sf4, Malsu1, Appbp2, Kif18a, Pmvk, Hmbs, Gtpbp2, Prpf4, Cdc26,
Eftud2, Dnaaf19, Mmgt1, Zfp189, Mrpl50, Entpd6, Nr4a1, Abhd8, Maml1, Calcoco1, Rab8a, Tarbp2, Usp19, Rab5if, Dad1, Abhd4, Mdc1, Gemin6, Ift57, Slc39a13, Shcbp1, Zfp653, Cbx8, 2310033P09Rik, Mlf2,
Kifc1, Slc71a2, Map3k12, Wdr1, Cdc42, Errfi1, Wsb1, Dnttip1, Lcmt1, Zzef1, Cyb5d2, Rplp0, Ccdc17, Parp2, Rad23a, Tmem250, Abhd16a, Htatsf1, Pnrc1, Ocel1, Kifc5b, Os9, Pi4k2a, Eif1, Tomm40,
Tpst2, Anapc11, Alyref, Nphp1, Zfp661, Zfyve1, Yipf6, Pafah1b2, Sik3, Atg12, Ap3s1, Nedd1, Cdk10, Styxl1, Mdh2, Sik1, Mtrex, Dhx29, Ccnl1, Wdhd1, Socs4, Zfp457, Ube2j1, Aftph, Lclat1,
Eif4ebp2, Abt1, Pdpr, Mex3c, Cse1l, Taf4b, Foxo3, Tox4, Rab2b, Pnpla8, Arf4, Clasp2, Cspp1, Cops5, Diablo, Naf1, Ap1ar, Samd4b, Arfgap2, Cenpe, Gmfg, Stat3, Troap, Med21, Piga,
A430005L14Rik, Ppp2r2d, Mapk1ip1, Atp5po, Pdcd11, Atp5mk, Mtmr4, Rccd1, Ankhd1, Zfp869, A130010J15Rik, Zfp655, Ap2a1, Habp4, Eri3, Azin1, Pigf, Cript, Nphp4, Kcnab2, Pdpk1, Npat, Atm, Arap1, Wdr3,
Stard3nl, Ncaph, Coq9, Ciapin1, Tmem222, Zscan20, Sik2, Ubald1, Tcf3, Mynn, Clk4, BC049762, Med31, 4930563E22Rik, Pnkd, Zcchc2, Top1, Aamp, Tbc1d22a, Mark3, Psmb5, Herc2, Coa7, Mib2

Factor: Creb1 (cAMP responsive element binding protein 1)
